Cartilaginous exostosis
Homo sapiens, DisGeNET, all sources

UMLS: C0029423
Class: Neoplastic Process

Score 0.3 or more (1):
- PTPN11 (protein tyrosine phosphatase non-receptor type 11)

Score 0.1 to 0.3 (6):
- FGFR3 (fibroblast growth factor receptor 3)
- PRKAR1A (protein kinase cAMP-dependent type I regulatory subunit alpha)
- EXT1 (exostosin glycosyltransferase 1)
- EXT2 (exostosin glycosyltransferase 2)
- GLI3 (GLI family zinc finger 3)
- TMEM94 (transmembrane protein 94)

Score below 0.1, mostly text-mined (40):
BCL2 HSPG2 PCNA PTGS2 PTHLH AKT1 ARR3 BGLAP BMP2 CASR CLCN5 CXADR DYNC1H1 FGF9 FN1 GPC3 IHH KCNH1 MT-CO2 RARG SDC2 SPG7 SPP1 PROM1 HDAC4
NR1I3 TRIM13 SPON1 NPRL2 HPSE DCTN3 CHP1 PHB2 KAT6B DISC1 CD274 THEM4 MIR503 CXADRP1 MTCO2P12
